Gene set: mitophagy (GO:0000423)
Species: Caenorhabditis elegans
Database: WormEnrichr library GO Biological Process AutoRIF
Set type: genes linked to the term through PubMed papers that mention both

Genes (53):
atfs-1, atg-9, bec-1, ced-3, ced-4, ced-9, clp-9, cps-6, crn-1, daf-16, daf-2, dlk-1, dnj-27, dve-1, eat-3, egl-1, egl-19, epg-7, fzo-1, gbf-1, gem-1, gop-3, hif-1, hsp-90, hyl-2,
isp-1, let-2, lgg-1, lgg-2, lig-4, mce-1, mev-1, nduf-2.2, pdr-1, pmk-3, puf-8, rab-5, rab-7, rad-8, sek-3, sir-2.1, skn-1, slcr-46.3, sod-2, sqst-1, ubq-1, unc-105, unc-51, unc-52, unc-97,
wah-1, xbp-1, xpa-1
